DCLK3 (Homo sapiens): relations recorded in curated interaction databases

DCLK3 interacts with ADM (BioGRID) [PMID 23247088]; BTBD9 (IntAct) [PMID 29534157]; CDK5 (IntAct/BioGRID) [PMID 23602568, 32707033]; PSMA3 (BioGRID) [PMID 30009671]; RAMP1 (BioGRID) [PMID 20099900]; SALL1 (IntAct) [PMID 29534157]; TADA3 (IntAct) [PMID 29534157]; TRIM39 (IntAct) [PMID 29534157]; ZNF12 (IntAct) [PMID 29534157]; ZNF292 (IntAct) [PMID 29534157]; ZNF366 (IntAct) [PMID 29534157].